Gene list: regulation of ligase activity
Species: Homo sapiens
Database: Harmonizome dataset GO Biological Process Annotations 2015
Description: Any process that modulates the frequency, rate or extent of ligase activity, the catalysis of the ligation of two substances with concomitant breaking of a diphosphate linkage, usually in a nucleoside triphosphate. Ligase is the systematic name for any enzyme of EC class 6. (Gene Ontology, GO_0051340)
Link: http://amigo.geneontology.org/amigo/term/GO:0051340
Set type: biological process

Genes (107):
ABL1, ANAPC1, ANAPC10, ANAPC11, ANAPC2, ANAPC4, ANAPC5, ANAPC7, ARRDC3, ARRDC4, AXIN1, BAG5, BTRC, BUB1B, BUB3, CCNB1, CDC14B, CDC16, CDC20, CDC23, CDC26, CDC27, CDK1, CDK2, CUL1,
FBXO5, FBXW7, FEM1A, FEM1B, FZR1, GCLM, LIMK1, MAD2L1, MAD2L2, MAGEC2, MID1IP1, NHEJ1, PARK7, PIN1, PINK1, PLK1, PSEN1, PSMA1, PSMA2, PSMA3, PSMA4, PSMA5, PSMA6, PSMA7, PSMA8,
PSMB1, PSMB10, PSMB11, PSMB2, PSMB3, PSMB4, PSMB5, PSMB6, PSMB7, PSMB8, PSMB9, PSMC1, PSMC2, PSMC3, PSMC4, PSMC5, PSMC6, PSMD1, PSMD10, PSMD11, PSMD12, PSMD13, PSMD14, PSMD2, PSMD3,
PSMD4, PSMD5, PSMD6, PSMD7, PSMD8, PSMD9, PSME1, PSME2, PSME3, PSME4, PSMF1, PTEN, RIPK3, RPS27A, SKP1, SMAD7, STUB1, TOPORS, TRIB3, UBA52, UBB, UBC, UBE2C, UBE2D1, UBE2E1,
UBE2I, UBE2L3, UBE2N, UBE2S, USP44, XRCC4, ZER1
